Organism: Saccharomyces cerevisiae S288C
Source: Saccharomyces Genome Database phenotype annotations

Genes whose perturbation gives this phenotype (109):
- ADH5 (alcohol dehydrogenase ADH5): null, systematic mutation set PMID:27693354
- AIM22 (putative lipoate--protein ligase): null, systematic mutation set PMID:27693354
- AIM34 (Aim34p): null, systematic mutation set PMID:27693354
- AMF1 (Amf1p): null, systematic mutation set PMID:27693354
- APT2 (adenine phosphoribosyltransferase APT2): null, systematic mutation set PMID:27693354
- BCH2 (Bch2p): null, systematic mutation set PMID:27693354
- BMH1 (14-3-3 family protein BMH1): null, systematic mutation set PMID:27693354
- BOL3 (Bol3p): null, systematic mutation set PMID:27693354
- BUD14 (protein phosphatase regulator BUD14): null, systematic mutation set PMID:27693354
- CEM1 (fatty acid synthase CEM1): null, systematic mutation set PMID:27693354
- CUE3 (Cue3p): null, systematic mutation set PMID:27693354
- CYK3 (Cyk3p): null, systematic mutation set PMID:27693354
- DMC1 (recombinase DMC1): null, systematic mutation set PMID:27693354
- DNL4 (DNA ligase (ATP) DNL4): null, systematic mutation set PMID:27693354
- DOG1 (2-deoxyglucose-6-phosphatase): null, systematic mutation set PMID:27693354
- DPB4 (DNA polymerase epsilon noncatalytic subunit): null, systematic mutation set PMID:27693354
- ECM11 (Ecm11p): null, systematic mutation set PMID:27693354
- ECM30 (Ecm30p): null, systematic mutation set PMID:27693354
- EHT1 (medium-chain fatty acid ethyl ester synthase/esterase): null, systematic mutation set PMID:27693354
- FRK1 (protein kinase FRK1): null, systematic mutation set PMID:27693354
- FSH1 (putative serine hydrolase): null, systematic mutation set PMID:27693354
- GCV1 (glycine decarboxylase subunit T): null, systematic mutation set PMID:27693354
- GCV2 (glycine decarboxylase subunit P): null, systematic mutation set PMID:27693354
- GCV3 (glycine decarboxylase subunit H): null, systematic mutation set PMID:27693354
- GEA1 (Arf family guanine nucleotide exchange factor GEA1): null, systematic mutation set PMID:27693354
- GET1 (GET complex subunit GET1): null, systematic mutation set PMID:27693354
- GIM4 (tubulin-binding prefolding complex subunit GIM4): null, systematic mutation set PMID:27693354
- GLO4 (hydroxyacylglutathione hydrolase GLO4): null, systematic mutation set PMID:27693354
- GLT1 (glutamate synthase (NADH)): null, systematic mutation set PMID:27693354
- GLY1 (threonine aldolase GLY1): null, classical genetics PMID:33502852
- GSH2 (glutathione synthase): null, systematic mutation set PMID:27693354
- HBN1 (putative nitroreductase): null, systematic mutation set PMID:27693354
- HEM25 (Hem25p): null, systematic mutation set PMID:27693354
- HFA1 (acetyl-CoA carboxylase HFA1): null, systematic mutation set PMID:27693354
- HSP12 (lipid-binding protein HSP12): null, systematic mutation set PMID:27693354
- IES6 (Ies6p): null, systematic mutation set PMID:27693354
- ISU1 (iron-binding protein ISU1): null, systematic mutation set PMID:27693354
- KEX2 (kexin KEX2): null, systematic mutation set PMID:27693354
- LEU2 (3-isopropylmalate dehydrogenase): null, classical genetics PMID:33502852
- LIP2 (lipoyl(octanoyl) transferase LIP2): null, systematic mutation set PMID:27693354
- LPD1 (dihydrolipoyl dehydrogenase): null, systematic mutation set PMID:27693354
- MAD3 (Mad3p): null, systematic mutation set PMID:27693354
- MCH4 (Mch4p): null, systematic mutation set PMID:27693354
- MDJ1 (Mdj1p): null, systematic mutation set PMID:27693354
- MET13 (methylenetetrahydrofolate reductase (NAD(P)H) MET13): overexpression, classical genetics, 2.1-3.0-fold increase in the levels of intracellular glycine relative to wt PMID:39496525; activation, heterozygous diploid, 2.1-fold increase in the levels of intracellular glycine relative to wt PMID:39496525
- MIT1 (Mit1p): null, systematic mutation set PMID:27693354
- MLO1 (Mlo1p): null, systematic mutation set PMID:27693354
- MMO1 (Mmo1p): null, systematic mutation set PMID:27693354
- MNN14 (Mnn14p): null, systematic mutation set PMID:27693354
- MOD5 (tRNA dimethylallyltransferase): null, systematic mutation set PMID:27693354
- MPC2 (mitochondrial pyruvate carrier): null, systematic mutation set PMID:27693354
- MSC7 (meiotic recombination directing protein): null, systematic mutation set PMID:27693354
- MSH5 (MutS family protein MSH5): null, systematic mutation set PMID:27693354
- MTM1 (Mtm1p): null, systematic mutation set PMID:27693354
- NFU1 (Nfu1p): null, systematic mutation set PMID:27693354
- NRT1 (nicotinamide riboside transporter): null, systematic mutation set PMID:27693354
- OCA1 (putative tyrosine protein phosphatase OCA1): null, systematic mutation set PMID:27693354
- PDX3 (pyridoxamine-phosphate oxidase PDX3): null, systematic mutation set PMID:27693354
- PHO80 (Pho80p): null, systematic mutation set PMID:27693354
- POP2 (CCR4-NOT core DEDD family RNase subunit POP2): null, systematic mutation set PMID:27693354
- PPT2 (holo-): null, systematic mutation set PMID:27693354
- PRM10 (pheromone-regulated protein PRM10): null, systematic mutation set PMID:27693354
- PUN1 (Pun1p): null, systematic mutation set PMID:27693354
- RCH1 (Rch1p): null, systematic mutation set PMID:27693354
- RGP1 (Rgp1p): null, systematic mutation set PMID:27693354
- RHO4 (Rho family GTPase RHO4): null, systematic mutation set PMID:27693354
- RIF2 (Rif2p): null, systematic mutation set PMID:27693354
- ROD1 (Rod1p): null, systematic mutation set PMID:27693354
- RPL21A (60S ribosomal protein eL21 RPL21A): null, systematic mutation set PMID:27693354
- RPS17B (40S ribosomal protein eS17 RPS17B): null, systematic mutation set PMID:27693354
- RVS161 (amphiphysin-like protein RVS161): null, systematic mutation set PMID:27693354
- SHP1 (protein phosphatase regulator SHP1): null, systematic mutation set PMID:27693354
- SKO1 (Sko1p): null, systematic mutation set PMID:27693354
- SMP1 (Smp1p): null, systematic mutation set PMID:27693354
- SNF2 (SWI/SNF catalytic subunit SNF2): null, systematic mutation set PMID:27693354
- SNF6 (Snf6p): null, systematic mutation set PMID:27693354
- SNT309 (Snt309p): null, systematic mutation set PMID:27693354
- SOK2 (Sok2p): null, systematic mutation set PMID:27693354
- SPO19 (Spo19p): null, systematic mutation set PMID:27693354
- SRO7 (Rab GTPase-binding protein SRO7): null, systematic mutation set PMID:27693354
- SRS2 (DNA helicase SRS2): null, systematic mutation set PMID:27693354
- SSN3 (cyclin-dependent serine/threonine protein kinase SSN3): null, systematic mutation set PMID:27693354
- SVS1 (Svs1p): null, systematic mutation set PMID:27693354
- SYS1 (Sys1p): null, systematic mutation set PMID:27693354
- TAF14 (TATA-binding protein-associated factor TAF14): null, systematic mutation set PMID:27693354
- TMA23 (Tma23p): null, systematic mutation set PMID:27693354
- TOM1 (E3 ubiquitin-protein ligase TOM1): null, systematic mutation set PMID:27693354
- TOM6 (Tom6p): null, systematic mutation set PMID:27693354
- TSR3 (ribosome biogenesis protein TSR3): null, systematic mutation set PMID:27693354
- TYE7 (Tye7p): null, systematic mutation set PMID:27693354
- UBA3 (NEDD8-activating protein UBA3): null, systematic mutation set PMID:27693354
- VAM7 (Vam7p): null, systematic mutation set PMID:27693354
- XRN1 (chromatin-binding exonuclease XRN1): null, systematic mutation set PMID:27693354
- YBR085C-A (uncharacterized protein): null, systematic mutation set PMID:27693354
- YBR284W (metallo-dependent hydrolase superfamily protein): null, systematic mutation set PMID:27693354
- YDL118W: null, systematic mutation set PMID:27693354
- YER181C (uncharacterized protein): null, systematic mutation set PMID:27693354
- YIG1 (Yig1p): null, systematic mutation set PMID:27693354
- YMC1 (organic acid transporter): null, systematic mutation set PMID:27693354
- YML053C (uncharacterized protein): null, systematic mutation set PMID:27693354
- YML082W (putative cystathionine gamma-synthase): null, classical genetics PMID:33502852
- YMR158C-A (uncharacterized protein): null, systematic mutation set PMID:27693354
- YOR012W (uncharacterized protein): null, systematic mutation set PMID:27693354
- YOR015W (uncharacterized protein): null, systematic mutation set PMID:27693354
- YOR029W (uncharacterized protein): null, systematic mutation set PMID:27693354
- YPC1 (phytoceramidase): null, systematic mutation set PMID:27693354
- YPS7 (putative aspartic endopeptidase): null, systematic mutation set PMID:27693354
- YPT35 (Ypt35p): null, systematic mutation set PMID:27693354
- YRR1 (Yrr1p): null, systematic mutation set PMID:27693354

Phenotype: chemical compound accumulation: increased (glycine)
Parent terms: is a chemical compound accumulation: increased
